congenital disorder of glycosylation It
Caenorhabditis elegans, Alliance of Genome Resources disease annotations

A congenital disorder of glycosylation I that is characterized by a wide range of clinical manifestations, most commonly presenting with bifid uvula with or without cleft palate at birth, associated with growth delay, hepatopathy with elevated aminotransferase serum levels, myopathy (including exercise-related fatigue, exercise intolerance, muscle weakness), intermittent hypoglycemia, and dilated cardiomyopathy and/or cardiac arrest, due to decreased phosphoglucomutase 1 enzyme activity and has material basis in homozygous or compound heterozygous mutation in the PGM1 gene on chromosome 1p31.

Identifier: DOID:0080570
Synonyms: CDG1T; CDG It; CDGIt; congenital disorder of glycosylation 1t; congenital disorder of glycosylation type 1T; congenital disorder of glycosylation, type IT
Parent terms: is a congenital disorder of glycosylation type I; is a autosomal recessive disease; is a glycogen storage disease
Evidence codes: IEA electronic annotation

Associated genes (1):
- pgm-1 (phosphoglucomutase (alpha-D-glucose-1,6-bisphosphate-dependent)): implicated via orthology, IEA based on PGM1 (Hsa), PGM1 (Sce), PGM2 (Sce)
